Organism: Homo sapiens
Source: Gene Ontology annotations
Aspect: biological process
Evidence codes: IBA biological aspect of ancestor; IDA direct assay; IEA electronic annotation; IMP mutant phenotype; ISS sequence or structural similarity; NAS non-traceable author statement

Genes annotated directly (19):
- ABCD1 (ATP binding cassette subfamily D member 1): involved in, NAS PMID:8441467; IDA (part of skin fibroblast) PMID:9425230; IBA
- ABCD2 (ATP binding cassette subfamily D member 2): involved in, IBA
- ABCD3 (ATP binding cassette subfamily D member 3): involved in, IDA (part of skin fibroblast) PMID:9425230; IMP PMID:9765053; IBA
- ABCD4 (ATP binding cassette subfamily D member 4): involved in, IBA
- LONP2 (lon peptidase 2, peroxisomal): involved in, NAS PMID:14561759
- PEX1 (peroxisomal biogenesis factor 1): involved in, IMP PMID:11439091; IEA
- PEX10 (peroxisomal biogenesis factor 10): involved in, IDA PMID:9700193; IEA
- PEX11A (peroxisomal biogenesis factor 11 alpha): involved in, IMP PMID:9792670
- PEX11B (peroxisomal biogenesis factor 11 beta): involved in, IDA PMID:9792670; ISS
- PEX12 (peroxisomal biogenesis factor 12): involved in, IMP PMID:17534573; IDA PMID:9354782; IBA; IEA
- PEX14 (peroxisomal biogenesis factor 14): involved in, ISS; IEA
- PEX16 (peroxisomal biogenesis factor 16): involved in, IMP PMID:15813749; IMP PMID:19479899; IBA
- PEX19 (peroxisomal biogenesis factor 19): involved in, IMP PMID:11883941; IMP PMID:12924628; IMP PMID:14709540; NAS PMID:9339377
- PEX2 (peroxisomal biogenesis factor 2): involved in, IMP PMID:1546315; IMP PMID:9765053; IEA; IBA
- PEX3 (peroxisomal biogenesis factor 3): involved in, IMP PMID:10958759; IMP PMID:12924628; IMP PMID:18174172; IMP PMID:19479899; 1 more
- PEX6 (peroxisomal biogenesis factor 6): involved in, IMP PMID:8940266; IEA
- PEX7 (peroxisomal biogenesis factor 7): involved in, IMP PMID:10022913
- PLAAT3 (phospholipase A and acyltransferase 3): involved in, ISS; IEA
- TMEM135 (transmembrane protein 135): involved in, ISS; IEA

Further genes annotated to more specific terms (16):
- FIS1 (fission, mitochondrial 1)
- PEX26 (peroxisomal biogenesis factor 26)
- OPA1 (OPA1 mitochondrial dynamin like GTPase)
- DNM1L (dynamin 1L)
- MFF (mitochondrial fission factor)
- USP9X (ubiquitin specific peptidase 9 X-linked)
- RAB8B (RAB8B, member RAS oncogene family)
- ACOX1 (acyl-CoA oxidase 1)
- PEX39 (peroxisomal biogenesis factor 39)
- PEX5L (peroxisomal biogenesis factor 5 like)
- SEC16B (SEC16 homolog B, endoplasmic reticulum export factor)
- ACOT8 (acyl-CoA thioesterase 8)
- PEX5 (peroxisomal biogenesis factor 5)
- TRIM37 (tripartite motif containing 37)
- PEX11G (peroxisomal biogenesis factor 11 gamma)
- PEX13 (peroxisomal biogenesis factor 13)

GO term: peroxisome organization
A process that is carried out at the cellular level which results in the assembly, arrangement of constituent parts, or disassembly of a peroxisome. A peroxisome is a small, membrane-bounded organelle that uses dioxygen (O2) to oxidize organic molecules.
Identifier: GO:0007031
Synonyms: peroxisome organisation
Parent terms: is a organelle organization
Child terms with annotated genes: peroxisome membrane biogenesis (3); peroxisome fission (11); ER-dependent peroxisome organization (2); protein localization to peroxisome (19)
